Organism: Homo sapiens
Source: KEA3, The Kinase Library library
Content: substrates predicted from peptide-array kinase motifs

Predicted substrates (933):
TRPM8 PSMA1 MAP3K1 RAC3 IDH1 ADCY2 HCLS1 ARHGAP17 WDR62 GNAT2 NSMCE4A BTK CREBBP RBSN DKC1 BIRC6 CASKIN2 CENPA RALGPS2 CACTIN DNM1L MYO3A CDC23 AFAP1L1 OSBPL1A
CYTH2 ANLN MTSS1 ARHGEF17 QARS1 TUBA1A PHB2 GNA15 MTCL2 GRIK1 NOP2 RAC1 PLD1 ALYREF SNAPIN HOOK2 SMARCC1 ANKHD1 PRKD2 GNAT1 IFI16 TUBB4A TFAP2A PDLIM4 GNAI2
KCNK12 PLEKHA3 SELL KIF3A JPT1 KRAS NFATC4 PHF20 MED12 PALLD RPS11 CREB1 VDAC2 H4C13 RAPH1 CDKN2A MIA2 CAMK2D RASGRP3 SRF PKP1 CEP170B PLXNB1 GNAI3 H3C4
RCC2 KCNN4 KLHL36 PRKCD RBM17 TGM2 VDAC1 VTN MACF1 NIN DPH2 ROCK1 RAB13 MBTD1 CAMSAP2 DTNA PA2G4 H2BC3 LMO7 CHERP ARHGAP18 HSP90AB1 AATF ZNF638 PARP4
EIF3A BCL11B H4C2 TRPC1 NHSL1 PPP1CC WT1 SPRY2 SLC4A4 MOB3C DIAPH2 RPL5 STK10 GPKOW SNX29 SRSF2 LARP1 SCN5A CLK1 NUP93 PFKFB2 RND3 DLG1 DOT1L ARHGAP21
NF1 PRKACB STK26 MPRIP ERBB2 PHRF1 NEDD1 RACK1 RAF1 JPT2 MYO1F SDCBP LDB1 CAMK2A PCM1 CASKIN1 TNIK UBA6 KIT ABCB1 AHNAK VRK3 ZNRF2 TAF15 FAM110A
GMPR2 CLINT1 TBC1D3 MEX3A SF3B1 VRK2 REV3L H4C6 SYAP1 DDX3X RNMT ESF1 NR1H4 H3-3B TWIST1 MBOAT1 CISD1 NPAT CTR9 PLEK PHLPP1 PARP10 PDXDC1 KIAA1328 PALM2AKAP2
TUBB4B OPRM1 SPN LSR S1PR1 KCNH2 FTSJ1 TUFM LRRFIP2 DUOX1 CYTH3 PPP1R16B HECTD1 ORAI1 KCNJ12 CYTH1 NDRG2 NHERF1 CCT8 TRA2B ADRA1D ZBTB48 AKAP5 FNBP1L PRKACA
AURKC PPIL4 EPS15 NOSIP KCNQ2 EFR3B ARHGEF26 SFPQ SRSF10 PHLDB1 ARF3 KCNJ1 KCNQ5 SLC18A2 APTX NOTCH4 PRKD1 LPAR1 RIF1 NUP133 SAFB ASIC2 PYGO2 PDCD11 GSTO1
MOB1B PAPOLA PSEN1 ATP8B1 PHC3 LRCH1 OBI1 TUBB GRK4 LARP7 MAGEA11 ARHGAP11A CHD1 PPM1H PRRC2C LUZP1 IRF2BP2 HNRNPA2B1 H2AC20 ZC3HAV1 TRA2A EMSY MYH6 SNRPA1 UFD1
DAB2IP KLF4 SART1 TANC1 TMEM217 PHF3 RBM39 WDR11 PAPOLG JMY PUM2 UFL1 AFF2 CYP2E1 BUD23 RB1 NIFK FXR2 RPL26 IL2RA TNS1 TMEM169 CIRBP ARPC5L TOR4A
CHN2 STK11 CD44 PRRC2A ADD1 SLC6A2 ARHGAP10 MKI67 ACIN1 SF3B2 GNAZ TSC22D4 MINK1 TUBB8 LRBA CAMK2B INCENP MYH9 DRD2 SLC45A4 CDK16 PAK6 NCF4 FZD6 CACNA1B
MOB1A SCARF2 ARHGEF2 SMN1 MAP4K2 DAPK3 TPX2 SEC16A GPM6A CEP170 CBX3 UTP15 TRIOBP PLIN5 MCM4 EP400 ABCC4 ARHGAP35 EIF2S1 HUWE1 CTNND1 TJP3 PPP1R3E TBC1D5 ITGB3
CARD9 ADGRE5 KDR H2AC16 TERF2 H2AC15 SNIP1 CPSF6 H2AC19 TTF1 BLM KCNJ8 FHOD1 NEDD4 SF1 UBAP2L HCN2 YTHDC1 NRBP1 TNRC6B MYH3 PLK3 CORO1A LBR PRPF38B
CHD1L CA9 RASIP1 DLGAP4 MAP3K11 DIAPH1 NOP56 PTGDR2 EFR3A VRK1 NCF1 SLU7 SRC RPS6 SLTM NUMA1 RHBDD1 NADK SIPA1L1 HABP4 MVD SRCAP BRAF RPS14 IDH2
FAM117B BAZ1B TGM1 MYL11 TUBA1C HSPA5 MYH4 RRP1B SMN2 TARDBP H4C12 PINK1 AMOTL2 AMPD1 SMARCA5 ATP2B1 CFTR CLASP1 PLD2 NAA38 PCGF2 KIF2C NCAPD3 MYH1 ACTG1
ARHGEF5 ARGLU1 PRKD3 SENP3 SRI HPSE TNNT2 H4C4 SYNRG H3C2 CLCN7 RBM8A ARHGEF11 LIMK2 P2RX3 HMGB1 GCSAML RPS6KC1 CDC42EP4 DONSON MICALL1 RPS6KB2 FCHO1 H4C11 DEF6
CFLAR POLR1G RASSF1 RASGRP1 ASAH1 NLGN4X NSD1 POLD1 RPL32 TRPV6 H2AC17 NKAP ACTN2 TNFRSF1A SCAF4 RPS3 CAPZB STK4 H2AC18 RAB11FIP5 ETHE1 MYBBP1A MAP7D1 PER1 BLTP2
MOB3A WDR13 CEBPB CKAP2 VHL MYO18A SHCBP1 RAB44 TUBB2A SCAF1 RASGRP2 TAOK1 LMBR1 PACSIN2 CDK17 DRD1 TFPT EPS8L2 FNBP1 PTBP1 SP1 TUBA3D TASOR KLF10 CAPN2
BABAM1 TTN SLC18B1 ARVCF TUBB6 AGAP3 BORCS6 GANAB PPP1R12C GTF3C2 KDM3B PTGES3 CPSF7 PUM1 TUBB2B KLF2 GNA13 COBLL1 PABIR2 PHIP EPS8 ADRA1A LMNB2 TOR1AIP1 TBC1D4
CXCR4 EAPP RMDN2 SLC12A7 CSNK2B SUGP2 PCDH7 H3C7 TUBA3C PTDSS1 MSX2 ADRB1 LTB4R LRCH2 HSP90B1 PGBD3 SLK USP10 SLC6A3 RAC2 CLCN1 EPRS1 ZC3H13 CHAMP1 XRCC5
H4C1 BCLAF1 PPIA SSTR5 MAP2K7 ADAR NLRP3 ACTG2 SRRM2 EML3 MARK2 HRAS ATRIP CSNK2A2 HNF4A STK38L ZDHHC18 PIP5K1C HNRNPA3 GNAT3 STK38 WNK1 GMPS PTPN6 NR0B2
RIOK1 HRH1 H4C5 FHDC1 IMMT KIAA1671 DSP ARMC1 SBNO1 PGAM2 AMOTL1 BATF PHF2 RASAL3 KCNMB4 CDCA3 BUB1 SRRM1 HMBOX1 SRSF7 RING1 SUN1 ENAH MEPCE PNP
CMKLR1 MYBPC2 ILK ZZEF1 DGKD TICRR CLCC1 RNPS1 MECP2 EZR NOX5 PATZ1 ZNF24 HSPA8 BORA CDC25A SRSF4 ZCCHC17 CGN CHUK PPP2R5A FANCI EPS8L1 FOXO1 BRCA1
CHCHD3 PRPF31 HOXA9 PIP4K2A PTK2 USP6 TP53 HEXIM1 ECT2 H3C8 AHR CARHSP1 PGAM1 STX4 CEP131 KAT6B EGFR NONO RPS10 IRAG1 SLC6A4 NUSAP1 GIT1 MYL9 MYO1C
RRAS ZC3H10 PDE4DIP CDR2L TCEA2 JAK1 VDR ZNF503 MTMR10 PKP3 TNNI3 NR2F6 AURKB H4C14 ACTA2 LRRFIP1 FNBP4 RBM12 PFKFB3 DSG3 DRD3 RDX HNRNPA1 SYDE1 USP15
MAP3K21 PRP4K EIF2S2 CASR PREX1 SUDS3 CDK13 RELL1 ITPKA TAF9 FTSJ3 DPYSL2 TSC2 PFN1 LIMS1 RALA SCNM1 SLC9A1 GNAI1 H4C3 PAK1IP1 BCCIP RPS3A KDM1A CLCN3
PALS2 MSN SUPT6H CCDC85C ABHD15 INF2 PTHLH PBX2 ELF1 WTAP DMAP1 ABCF2 PLEKHA4 MB SCML2 PAPSS2 HNRNPUL2 AQP1 CYP4F3 FOXM1 GIPC1 LETM1 HASPIN MYOD1 TMEM238
DES SYT6 KCNC4 PHF6 AP1M1 EPB41L4A MYH2 DGAT1 RAD54L NIPBL RFX5 MAP3K7 FOXP3 C2CD2 PRICKLE3 CBL MITF H3C3 ABHD11 H3C6 CENPT H3C11 MTCL1 UNC5B EIF2AK2
MYO1E CLDN18 EMC4 YY1 CD74 TRPM7 DDX5 CCDC86 KCNA5 CMC2 GIPC3 GIGYF1 PRM2 CDK12 WASHC2C ZFYVE26 BAG6 NFATC1 MDC1 SYTL1 FMNL2 KIAA1217 GEMIN8 MAPT LUC7L2
CREM H2AC6 PROSER2 SH3BP4 MCU USP32 RSL1D1 MAZ MCF2L AKAP12 TMEM237 MIDEAS MYH13 NKX3-1 CDK11B ZCCHC7 ACTA1 MYH7 PPFIA1 MCL1 CLK2 SLC39A10 PKD2 SRSF3 NHSL3
HNRNPUL1 H3C1 NPM3 SHC1 SACK1H GRWD1 MAD1L1 CARMIL2 TCOF1 SRSF9 PLK1 CDCA2 ATRX FMNL3 TUBA3E GRAMD1A PLCH1 RASA1 CHAF1B LMNA H4C8 BAZ1A WASL H3C10 HNRNPF
H4C15 NHS RPS10-NUDT3 ARAP3 CARS1 FHIP1B IRS1 H2AC21 ANKRD33B H2AX ARHGAP39 GOLGA3 ZC3H18 SRSF1 PLEC HTT NOC2L MRE11 PHF8 ACTC1 PGK1 P2RY2 TCF3 ACTR2 PPFIBP2
ANKRD17 ZNF318 ATXN2L HSPE1 ABI2 ARHGAP45 VIPAS39 CDC42EP1 SKP2 PRPF40A CHEK2 AP1AR HNRNPA0 AMPD2 EFCAB14 ITGB4 H2AC13 MCM2 MED1 NUCKS1 EDC3 EDC4 THOC2 ZNF574 NFKB2
IRS4 CTTNBP2NL SH2B1 RBM34 RPL26L1 OBSCN NUP35 REPS1 TCEA1 NCAPH2 FRK FGD3 MCRIP1 TFEB H3-3A PLEKHO1 ATAD2 TPPP DCLRE1C PPIF RPL18 CTNNB1 TSN CTTN PARD3
FRMD4B MTMR1 MYOF KATNIP TUBB8B JUP CRIP1 H3C12 DAPP1 FXYD1 TP53RK BCORL1 PPP1CB BANK1 MIER1 FCGR2A TUBA1B WASHC4 BAHD1 MYCT1 METAP2 ASRGL1 USP24 INTS13 WASHC2A
ILF3 CYFIP1 PABIR1 INPP5J ARF1 PTTG1 LRRC8A SRRT SAMD14 CCT6A GMNN RAP1GAP AKAP7 SYNM PRRC2B OLR1 PLEKHA5 ACTB RBMX CABLES1 H4C9 LHX3 MAP2K4 POLDIP2 CASP3
RRP1 SUPT16H ARF4 H2AC11 POF1B TJP2 RBMXL1 FOXG1

Kinase: PKR (eukaryotic translation initiation factor 2 alpha kinase 2)
